# Familial Pityriasis Rubra Pilaris

Organism: Homo sapiens
Source: Rat Genome Database disease ontology annotations
Evidence codes: IAGP association of genotype and phenotype

Genes annotated directly (1):
- CARD14 (caspase recruitment domain family member 14): IAGP from ClinVar PMID:22421419; IAGP from ClinVar PMID:22521419; IAGP from ClinVar PMID:24033266; 2 more

Identifier: DOID:9005678
Synonyms: Pityriasis rubra pilaris--familial type
Parent terms: is a pityriasis rubra pilaris
